GO term: mitochondrial processing peptidase complex
Species: Rattus norvegicus
Database: Gene Ontology annotations
Description: A protein complex consisting of a regulatory subunit (alpha-MPP) and a catalytic subunit (beta-MPP) that catalyzes the release of N-terminal targeting peptides from precursor proteins imported into the mitochondrion.
Identifier: GO:0017087
Parent terms: is a mitochondrial protein-containing complex; is a endopeptidase complex; part of mitochondrial matrix
Aspect: cellular component
Evidence codes: IBA biological aspect of ancestor; IDA direct assay; ISO sequence orthology

Genes annotated directly (3):
- Pmpcb (peptidase, mitochondrial processing subunit beta): part of, IDA PMID:10942759; IBA; ISO
- Pmpca (peptidase, mitochondrial processing subunit alpha): part of, IBA; ISO
- Uqcrc1 (ubiquinol-cytochrome c reductase core protein 1): part of, IBA
